# GO0090009 primitive streak formation

Organism: Homo sapiens
Source: miEAA, miRWalk GO mature

microRNAs (23):
- hsa-miR-92a-3p
- hsa-miR-7-5p
- hsa-miR-26b-5p
- hsa-miR-181a-5p
- hsa-miR-940
- hsa-miR-155-5p
- hsa-miR-320a-3p
- hsa-miR-19b-3p
- hsa-miR-186-5p
- hsa-miR-30a-5p
- hsa-miR-122-5p
- hsa-miR-324-3p
- hsa-miR-1-3p
- hsa-miR-26a-5p
- hsa-miR-335-5p
- hsa-miR-16-5p
- hsa-miR-130b-3p
- hsa-miR-221-3p
- hsa-miR-21-5p
- hsa-miR-331-3p
- hsa-miR-18a-3p
- hsa-miR-628-3p
- hsa-miR-484
